GALNS (Homo sapiens): relations recorded in curated interaction databases

GALNS interacts with ALPG (IntAct/BioGRID) [PMID 28514442, 33961781]; ALPP (BioGRID) [PMID 33961781]; AMOTL2 (BioGRID) [PMID 33961781]; ARSA (IntAct/BioGRID) [PMID 26186194, 28514442, 33961781]; ATXN2L (BioGRID) [PMID 26344197]; BAGE2 (BioGRID) [PMID 33961781]; BRICD5 (BioGRID) [PMID 33961781]; BST1 (BioGRID) [PMID 33961781]; CBLN4 (BioGRID) [PMID 33961781]; CCL3 (BioGRID) [PMID 33961781]; CD14 (BioGRID) [PMID 33961781]; CEACAM8 (BioGRID) [PMID 33961781]; CFC1 (BioGRID) [PMID 33961781]; CLGN (BioGRID) [PMID 33961781]; CLN5 (BioGRID) [PMID 33961781]; CMA1 (BioGRID) [PMID 33961781]; CRELD2 (BioGRID) [PMID 33961781]; CRIPTO (IntAct/BioGRID) [PMID 28514442]; CTSA (HPRD) [PMID 8910459]; DCAF6 (BioGRID) [PMID 33961781]; DEFA1 (IntAct/BioGRID) [PMID 28514442]; DEFA1B (IntAct/BioGRID) [PMID 28514442]; DEFB109B (BioGRID) [PMID 33961781]; DHFR2 (BioGRID) [PMID 33961781]; DNASE2B (IntAct/BioGRID) [PMID 26186194, 28514442, 33961781].
GALNS interacts with DPEP2 (IntAct/BioGRID) [PMID 26186194, 28514442, 33961781]; ELSPBP1 (BioGRID) [PMID 33961781]; ERLIN2 (IntAct/BioGRID) [PMID 28514442]; FBXO21 (BioGRID) [PMID 33961781]; FCN3 (BioGRID) [PMID 33961781]; FSTL4 (BioGRID) [PMID 33961781]; GGH (BioGRID) [PMID 33961781]; GLB1 (HPRD) [PMID 8910459]; GPIHBP1 (BioGRID) [PMID 33961781]; GZMH (BioGRID) [PMID 33961781]; HSP90B1 (BioGRID) [PMID 33961781]; HSPA5 (BioGRID) [PMID 33961781]; HSPD1 (BioGRID) [PMID 33961781]; IDS (IntAct/BioGRID) [PMID 26186194, 28514442, 33961781]; IGF2R (BioGRID) [PMID 33961781]; IL5RA (BioGRID) [PMID 33961781]; INSL5 (IntAct/BioGRID) [PMID 28514442]; ISLR (IntAct/BioGRID) [PMID 26186194, 28514442, 33961781]; KLK15 (BioGRID) [PMID 33961781]; LLCFC1 (BioGRID) [PMID 33961781]; LY86 (BioGRID) [PMID 33961781]; LYPD4 (IntAct/BioGRID) [PMID 28514442, 33961781]; LYZL1 (IntAct/BioGRID) [PMID 28514442, 33961781]; LYZL2 (IntAct/BioGRID) [PMID 28514442, 33961781]; MAX (BIND) [PMID 12808131].
GALNS interacts with MESD (BioGRID) [PMID 33961781]; MFAP4 (BioGRID) [PMID 33961781]; MTNR1A (IntAct/BioGRID) [PMID 26514267]; NAAA (IntAct/BioGRID) [PMID 26186194, 28514442, 33961781]; NCR3 (BioGRID) [PMID 33961781]; NEU1 (BioGRID/HPRD) [PMID 8910459]; OLFM2 (IntAct/BioGRID) [PMID 28514442]; P2RX5 (IntAct/BioGRID) [PMID 28514442]; PDGFRA (BioGRID) [PMID 33961781]; PI15 (BioGRID) [PMID 33961781]; PLAUR (IntAct/BioGRID) [PMID 26186194, 28514442, 33961781]; PODN (BioGRID) [PMID 33961781]; POLDIP2 (BioGRID) [PMID 33961781]; POLE4 (BioGRID) [PMID 33961781]; PRG2 (IntAct/BioGRID) [PMID 28514442, 33961781]; PRG3 (IntAct/BioGRID) [PMID 28514442, 33961781]; PSCA (BioGRID) [PMID 33961781]; PSG8 (IntAct/BioGRID) [PMID 28514442]; PTPRK (IntAct/BioGRID) [PMID 26186194, 28514442, 33961781]; RLN1 (BioGRID) [PMID 33961781]; SCGB2A2 (BioGRID) [PMID 33961781]; SDF2L1 (BioGRID) [PMID 33961781]; SIAE (IntAct/BioGRID) [PMID 28514442]; SLAMF1 (IntAct/BioGRID) [PMID 28514442]; SPACA4 (IntAct/BioGRID) [PMID 28514442].
GALNS interacts with SPIN2B (BioGRID) [PMID 33961781]; SUMF1 (BioGRID) [PMID 33961781]; TAFAZZIN (IntAct/BioGRID) [PMID 26186194, 28514442, 33961781]; TGOLN2 (BioGRID) [PMID 35696571]; TMEM192 (BioGRID) [PMID 33545068]; TPSB2 (IntAct/BioGRID) [PMID 28514442]; TRAV20 (BioGRID) [PMID 33961781]; USP48 (BioGRID) [PMID 36607699]; WDTC1 (BioGRID) [PMID 33961781]; WNT16 (IntAct/BioGRID) [PMID 28514442].
GALNS is in a complex with CTSA (CORUM) [PMID 8910459]; GLB1 (CORUM) [PMID 8910459]; NEU1 (CORUM) [PMID 8910459].